GO term: C/EBP complex
Species: Mus musculus
Database: Gene Ontology annotations
Description: A dimeric, sequence specific DNA-binding transcription factor complex regulating the expression of genes involved in immune and inflammatory responses. Exists at least as alpha and beta homodimeric forms. Binds to regulatory regions of several acute-phase and cytokines genes and probably plays a role in the regulation of acute-phase reaction, inflammation and hemopoiesis. The consensus recognition site is 5'-T[TG]NNGNAA[TG]-3'. Transcription factor activity is inhibited by binding of CHOP forming heterodimers with alternative transcription factor activities.
Identifier: GO:1990647
Synonyms: C/EBP homodimer complex; C/EBP transcription factor complex
Parent terms: is a RNA polymerase II transcription regulator complex
Aspect: cellular component
Evidence codes: IEA electronic annotation; IPI physical interaction; ISO sequence orthology

Genes annotated directly (2):
- Cebpa (CCAAT/enhancer binding protein alpha): part of, IEA; ISO
- Cebpb (CCAAT/enhancer binding protein beta): part of, IPI PMID:17264204; IEA; ISO
